MAPK, RAS signaling (M100)
Homo sapiens, Blood transcription modules (Li and others, 2014)

Genes (10):
AKT1, TGFB1, ARRB2, MAP2K2, RAC2, MAP4K1, RASGRP4, FLNA, MAP3K11, RASGRP2
